Relations of Homo sapiens HSPA1L in MSigDB transcription factor motif sets, through Pathway Commons

HSPA1L has its expression controlled by HSF1; HSF2; TFCP2.